Organism: Rattus norvegicus
Source: Alliance of Genome Resources disease annotations
Evidence codes: IEA electronic annotation

Associated genes (1):
- Aars2 (alanyl-tRNA synthetase 2, mitochondrial): implicated via orthology, IEA based on AARS2 (Hsa)

Disease: progressive leukoencephalopathy with ovarian failure
An leukodystrophy characterized by loss of motor and cognitive skills, usually with onset in young adulthood, that has material basis in compound heterozygous mutation in the AARS2 gene on chromosome 6p21.
Identifier: DOID:0070396
Synonyms: LKENP
Parent terms: is a autosomal recessive disease; is a leukodystrophy; is a ovarian disease; is a Leukoencephalopathies
